Organism: Mus musculus
Source: singleCellBase
Tissue: Embryos

Markers, PMID 30959515 (3):
Sox2, Nanog, Nodal

Cell type: Pluripotency cells, Embryos
Subtypes: Pluripotent epiblast (epi)
Papers: The emergent landscape of the Mouse gut endoderm at single-cell resolution
